actin-based cell projection (GO:0098858)
Danio rerio, FishEnrichr library GO Cellular Component 2018

Set type: genes annotated to a Gene Ontology cellular component

Genes (21):
acta1a, acta2, actc2, cbx6a, cdh1, ctnna1, ctnnb1, dnali1, gpm6aa, nav3, nptx2a, nptx2b, nptxra, nptxrb, prom1a, prom1b, prom2, ripor2, rltgr, shtn1, stard14
